Organism: Danio rerio
Source: Gene Ontology annotations
Aspect: biological process
Evidence codes: IBA biological aspect of ancestor; IEA electronic annotation

Genes annotated directly (1):
- gk5: involved in, IBA

Genes annotated directly: involved in, IEA (8):
gdpd1, gdpd2, gdpd3b, gdpd4a, gdpd4b, gdpd5a, gdpd5b, gpcpd1

Further genes annotated to more specific terms (1):
pgp

GO term: glycerol metabolic process
The chemical reactions and pathways involving glycerol, 1,2,3-propanetriol, a sweet, hygroscopic, viscous liquid, widely distributed in nature as a constituent of many lipids.
Identifier: GO:0006071
Synonyms: glycerol metabolism
Parent terms: is a carbohydrate metabolic process; is a polyol metabolic process
Child terms with annotated genes: glycerol biosynthetic process (1); glycerol catabolic process (1)
